Organism: Homo sapiens
Source: Harmonizome dataset GeneRIF Biological Term Annotations
Set type: biological term
Association: gene-biological term associations from literature-supported statements describing functions of genes
Measurement: association by literature curation

Genes (142):
ACKR3 AKT1 ARL2BP BATF BCL2 BCL6 BIRC5 BST2 CASP8 CASP9 CBL CCL17 CCL2 CCND1 CD27 CD274 CD44 CD69 CD99 CDKN1B CDKN2A CEBPB CR2 CREBBP CSNK2A1
CTCF CUX1 DAPK1 DAXX DDR1 DNMT1 DROSHA E2F4 E2F5 EBNA1BP2 EGFR EIF2S1 FASN FCER2 FCGR2A FOXO1 FSCN1 GATA1 GBP1 GBP5 GPR183 HIF1A HLA-A HLA-B HTRA2
ID1 IFNG IL12A IL21 IL4 IL6 INTS6 IRF4 IRF7 IRF8 ITGAV JUN KLRK1 KRT19 LMNB1 LY75 MAP2K4 MAP3K2 MAP3K5 MAPK8 MAPKAPK2 MIR155 MIR200B MIR34A MIR429
MLH1 MMP1 MMP9 MRE11 MYC NBN NFKB1 NFYA NME1 NOS2 NOTCH1 NPM1 NUAK2 NUTM1 PAX5 PIM1 PIM2 PML POU2F1 POU2F2 PRDM1 PRF1 PRKCH PSMA3 PTEN
PTGS2 PTPN6 RAD51 RARRES1 RB1 RBPJ RELA RPA2 SATB1 SH2D1A SKP2 SLPI SOCS1 SOCS3 SP1 SP110 SSTR1 STAT1 STAT2 STAT3 SUMO1 SUV39H1 SYK TCL1A TGFB1
TIMELESS TIMP1 TLR2 TNF TNFAIP3 TNFAIP6 TNFRSF1A TP53 TP73 TRAF3 TRIM28 TSG101 UCHL1 VRK2 XBP1 XIAP ZNF350

Gene set: ebv
